Organism: Homo sapiens
Source: Enrichr library lncHUB lncRNA Co-Expression
Set type: genes whose expression correlates most with the named gene across public RNA-seq samples
Resource: https://amp.pharm.mssm.edu/lnchub/

Genes (100):
- GRIA3 (glutamate ionotropic receptor AMPA type subunit 3)
- NRXN1 (neurexin 1)
- SLC1A3 (solute carrier family 1 member 3)
- SCD5 (stearoyl-CoA desaturase 5)
- CACNG7 (calcium voltage-gated channel auxiliary subunit gamma 7)
- BAALC (BAALC binder of MAP3K1 and KLF4)
- ABCC5 (ATP binding cassette subfamily C member 5)
- GRIK4 (glutamate ionotropic receptor kainate type subunit 4)
- VANGL2 (VANGL planar cell polarity protein 2)
- ASB3 (ankyrin repeat and SOCS box containing 3)
- QKI (QKI, KH domain containing RNA binding)
- SLCO1A2 (solute carrier organic anion transporter family member 1A2)
- SCHIP1 (schwannomin interacting protein 1)
- GPR37L1 (G protein-coupled receptor 37 like 1)
- RND2 (Rho family GTPase 2)
- PCDHGB7 (protocadherin gamma subfamily B, 7)
- PTPRZ1 (protein tyrosine phosphatase receptor type Z1)
- NIM1K (NIM1 serine/threonine protein kinase)
- FEZ1 (fasciculation and elongation protein zeta 1)
- CSPG5 (chondroitin sulfate proteoglycan 5)
- KCNJ10 (potassium inwardly rectifying channel subfamily J member 10)
- CDH20 (cadherin 20)
- DCLK2 (doublecortin like kinase 2)
- IL17D (interleukin 17D)
- MARCKS (myristoylated alanine rich protein kinase C substrate)
- WASF3 (WASP family member 3)
- ATP1A2 (ATPase Na+/K+ transporting subunit alpha 2)
- MLC1 (modulator of VRAC current 1)
- RFX4 (regulatory factor X4)
- DSCAM (DS cell adhesion molecule)
- ARHGEF4 (Rho guanine nucleotide exchange factor 4)
- CADM4 (cell adhesion molecule 4)
- HEPACAM (hepatic and glial cell adhesion molecule)
- DPF1 (double PHD fingers 1)
- RFTN2 (raftlin family member 2)
- PCDHGC4 (protocadherin gamma subfamily C, 4)
- PSAT1 (phosphoserine aminotransferase 1)
- PHLPP1 (PH domain and leucine rich repeat protein phosphatase 1)
- PCDHGA10 (protocadherin gamma subfamily A, 10)
- NTRK2 (neurotrophic receptor tyrosine kinase 2)
- CDH10 (cadherin 10)
- SOX2 (SRY-box transcription factor 2)
- RAB6B (RAB6B, member RAS oncogene family)
- CLDND1 (claudin domain containing 1)
- FMN2 (formin 2)
- SNN (stannin)
- GALNT13 (polypeptide N-acetylgalactosaminyltransferase 13)
- MTSS2 (MTSS I-BAR domain containing 2)
- AMER2 (APC membrane recruitment protein 2)
- PCDHGC3 (protocadherin gamma subfamily C, 3)
- ANKUB1 (ankyrin repeat and ubiquitin domain containing 1)
- IQCJ-SCHIP1 (IQCJ-SCHIP1 readthrough)
- ALDOC (aldolase, fructose-bisphosphate C)
- TSC22D4 (TSC22 domain family member 4)
- LRRC8A (leucine rich repeat containing 8 VRAC subunit A)
- NDRG2 (NDRG family member 2)
- APBA2 (amyloid beta precursor protein binding family A member 2)
- DTNA (dystrobrevin alpha)
- KIF1B (kinesin family member 1B)
- CASTOR3P (CASTOR family member 3, pseudogene)
- KLHL32 (kelch like family member 32)
- LRRC4 (leucine rich repeat containing 4)
- DDR1 (discoidin domain receptor tyrosine kinase 1)
- PFN2 (profilin 2)
- VXN (vexin)
- USP46 (ubiquitin specific peptidase 46)
- GNA12 (G protein subunit alpha 12)
- CTNND2 (catenin delta 2)
- PCYT1B (phosphate cytidylyltransferase 1B, choline)
- FAM181B (family with sequence similarity 181 member B)
- ATP1B2 (ATPase Na+/K+ transporting subunit beta 2)
- ADAMTS20 (ADAM metallopeptidase with thrombospondin type 1 motif 20)
- ADGRL3 (adhesion G protein-coupled receptor L3)
- MIR9-1HG (MIR9-1 host gene)
- GPM6B (glycoprotein M6B)
- HEY1 (hes related family bHLH transcription factor with YRPW motif 1)
- ADCYAP1R1 (ADCYAP receptor type I)
- PSD2 (pleckstrin and Sec7 domain containing 2)
- SOX21 (SRY-box transcription factor 21)
- JAKMIP2 (janus kinase and microtubule interacting protein 2)
- RGMA (repulsive guidance molecule BMP co-receptor a)
- MARK1 (microtubule affinity regulating kinase 1)
- NLGN3 (neuroligin 3)
- LRRTM3 (leucine rich repeat transmembrane neuronal 3)
- TRIM9 (tripartite motif containing 9)
- GPM6A (glycoprotein M6A)
- GJB7 (gap junction protein beta 7)
- PCDHGA1 (protocadherin gamma subfamily A, 1)
- SPAST (spastin)
- PCDHGC5 (protocadherin gamma subfamily C, 5)
- ASIC1 (acid sensing ion channel subunit 1)
- RAP2A (RAP2A, member of RAS oncogene family)
- GFAP (glial fibrillary acidic protein)
- CADM2 (cell adhesion molecule 2)
- NECTIN1 (nectin cell adhesion molecule 1)
- GAREM2 (GRB2 associated regulator of MAPK1 subtype 2)
- APC2 (APC regulator of Wnt signaling pathway 2)
- MKRN3 (makorin ring finger protein 3)
- HEPN1 (hepatocellular carcinoma, down-regulated 1)
- PPP2R2B (protein phosphatase 2 regulatory subunit Bbeta)

Gene set: LINC00381
